# RERFLCAI

Organism: Homo sapiens
Source: Harmonizome dataset CCLE Cell Line Gene Mutation Profiles
Set type: cell line
Association: gene-cell line associations by mutation of gene in cell line
Measurement: gene mutation by hybrid capture sequencing

A immortal human cell line cell that has the characteristics: Japanese lung squamous carcinoma. (Cell Line Ontology, CLO_0050027)

Genes (86):
AAK1, ADAM28, ADGRG4, AKAP9, ATR, AURKC, C1QTNF12, CACNB2, CEP43, CHD5, CHRNA5, CLTCL1, CNTN6, CSMD3, CSPG4, CXCL12, CXCR2, EHBP1, EPHA6, ETV1, EXT2, FBN1, FLCN, FLT4, FMN2,
FN1, GRIA3, GUCY2C, HIP1, HNF1B, HSP90B1, IKZF3, ILK, INPP5D, ITPR2, KAT6B, LATS2, LMNA, MAML2, MAML3, MAP2K1, MAP3K14, MAPK14, MASTL, MDM4, MECOM, MN1, MPPED2, MYLK, MYO3A,
N4BP2, NCAM1, NEK8, NF1, NFIA, NOTCH4, NPR1, NR1H2, NRK, OMD, PAX3, PDE4DIP, PEAK1, PGR, PIK3C2G, PMS1, PREX2, PRKDC, PRKG1, PXDN, RECQL4, SEPTIN9, SMARCA4, SOX2, STAT5A,
STK31, STKLD1, TEC, TLK1, TMEM123, TP63, TRIM33, TTBK2, TTK, UNC13C, VEGFC
